Organism: Mus musculus
Source: Rat Genome Database disease ontology annotations
Evidence codes: IEP expression pattern; IMP mutant phenotype; ISO sequence orthology

Genes annotated directly (75):
- Nfe2l2 (nuclear factor, erythroid derived 2, like 2): treatment, ISO PMID:22304528
- Cxcl1 (C-X-C motif chemokine ligand 1): ISO PMID:20731855
- Erbb4 (erb-b2 receptor tyrosine kinase 4): treatment, ISO PMID:28756200
- Aqp4 (aquaporin 4): ISO PMID:33574749 | exacerbates, ISO PMID:33574749
- Pdgfrb (platelet derived growth factor receptor, beta polypeptide): ameliorates, ISO PMID:29480757
- Yap1 (yes-associated protein 1): treatment, ISO PMID:28756200
- Kcnj10 (potassium inwardly-rectifying channel, subfamily J, member 10): treatment, ISO PMID:22420318
- Nlk (nemo like kinase): disease progression, ISO PMID:23325309
- C3 (complement component 3): treatment, ISO PMID:26518242
- Il6 (interleukin 6): ISO from CTD PMID:27157545
- Htr1b (5-hydroxytryptamine (serotonin) receptor 1B): ISO PMID:17542534
- Prkn (parkin RBR E3 ubiquitin protein ligase): treatment, ISO PMID:28546552
- Ngb (neuroglobin): ISO PMID:24281943
- Il1b (interleukin 1 beta): ISO from CTD PMID:27157545
- Map3k5 (mitogen-activated protein kinase kinase kinase 5): treatment, ISO PMID:30226536
- Nos2 (nitric oxide synthase 2, inducible): IEP PMID:21915076; ISO from CTD PMID:17053178
- Becn1 (beclin 1, autophagy related): ISO PMID:22521819
- Notch1 (notch 1): ISO from ClinVar PMID:25741868
- Abcc8 (ATP-binding cassette, sub-family C member 8): treatment, ISO PMID:24114458
- Tacr1 (tachykinin receptor 1): ISO PMID:17542534
- Stat3 (signal transducer and activator of transcription 3): ISO PMID:24517975
- Ern1 (endoplasmic reticulum to nucleus signalling 1): treatment, ISO PMID:29169414; ISO PMID:30226536
- Apoe (apolipoprotein E): ISO from GAD PMID:15118671
- Trpm4 (transient receptor potential cation channel, subfamily M, member 4): ISO PMID:24114458
- Icam1 (intercellular adhesion molecule 1): ISO PMID:20731855
- Gpx3 (glutathione peroxidase 3): ISO PMID:32326289
- Hif1a (hypoxia inducible factor 1, alpha subunit): ISO PMID:15703702
- Hcn1 (hyperpolarization activated cyclic nucleotide gated potassium channel 1): ISO PMID:22378889
- Irf9 (interferon regulatory factor 9): ameliorates, ISO PMID:29480757
- Ager (advanced glycosylation end product-specific receptor): ISO PMID:24291745
- Bnip3 (BCL2/adenovirus E1B interacting protein 3): treatment, ISO PMID:23850688
- Tjp1 (tight junction protein 1): ISO PMID:18854840
- Pparg (peroxisome proliferator activated receptor gamma): ISO from CTD PMID:29162556
- Mmp13 (matrix metallopeptidase 13): ISO PMID:16961140
- Tnf (tumor necrosis factor): ISO PMID:19719951; ISO from CTD PMID:27157545
- Smo (smoothened, frizzled class receptor): treatment, ISO PMID:28149272
- Mmp9 (matrix metallopeptidase 9): ISO PMID:17410600; ISO from CTD PMID:27157545
- Ntrk2 (neurotrophic tyrosine kinase, receptor, type 2): ISO PMID:21193742
- Unc5b (unc-5 netrin receptor B): ISO from CTD PMID:29162556
- Aif1 (allograft inflammatory factor 1): ISO from CTD PMID:27157545
- Ccl20 (C-C motif chemokine ligand 20): ISO PMID:17977275
- Tmbim6 (transmembrane BAX inhibitor motif containing 6): ISO PMID:30226536 | treatment, ISO PMID:30226536
- Esr1 (estrogen receptor 1 (alpha)): ISO PMID:23465388
- Ntn1 (netrin 1): ISO from CTD PMID:29162556
- Ednrb (endothelin receptor type B): ISO from CTD PMID:8587695
- Nrg1 (neuregulin 1): treatment, ISO PMID:28756200
- Mmp2 (matrix metallopeptidase 2): ISO PMID:22475348
- Hmox1 (heme oxygenase 1): ISO PMID:14657544; ISO PMID:16543643; ISO PMID:19686725
- Shh (sonic hedgehog signaling molecule): ISO PMID:23933201
- Pkd1l1 (polycystic kidney disease 1 like 1): susceptibility, ISO PMID:16741147
- Pdcd10 (programmed cell death 10): ISO PMID:32302649
- Edn1 (endothelin 1): ISO from CTD PMID:8587695
- Il1rn (interleukin 1 receptor antagonist): ISO PMID:22679224
- Adora1 (adenosine A1 receptor): ISO from CTD PMID:18950269
- Map3k7 (mitogen-activated protein kinase kinase kinase 7): treatment, ISO PMID:29273596
- Gsn (gelsolin): disease progression, ISO PMID:25744577 | severity, ISO PMID:23880145
- Gsk3b (glycogen synthase kinase 3 beta): treatment, ISO PMID:27026509
- Epo (erythropoietin): treatment, ISO PMID:23907045
- Hspd1 (heat shock protein 1 (chaperonin)): ISO PMID:14753490
- Lcn2 (lipocalin 2): ameliorates, IMP PMID:26463936
- Adipoq (adiponectin, C1Q and collagen domain containing): ISO PMID:22230897
- Tnc (tenascin C): ISO PMID:19589197
- Snrnp200 (small nuclear ribonucleoprotein 200 (U5)): ISO from ClinVar
- Rela (Rela proto-oncogene, NFKB subunit): ISO from CTD PMID:27157545
- Pik3cb (phosphatidylinositol-4,5-bisphosphate 3-kinase catalytic subunit beta): treatment, ISO PMID:28756200
- Gli1 (GLI-Kruppel family member GLI1): ISO PMID:23933201
- Cybb (cytochrome b-245, beta polypeptide): ISO PMID:12142572; ISO PMID:16671452
- Nos3 (nitric oxide synthase 3, endothelial cell): ISO PMID:11273938
- Trem1 (triggering receptor expressed on myeloid cells 1): severity, ISO PMID:33727099 | treatment, ISO PMID:30910643
- Ptgs2 (prostaglandin-endoperoxide synthase 2): IMP PMID:21725746
- Casp3 (caspase 3): ISO from CTD PMID:24602480
- Nqo1 (NAD(P)H dehydrogenase, quinone 1): ISO PMID:21259333
- Ddit3 (DNA-damage inducible transcript 3): treatment, ISO PMID:30226536
- Tlr4 (toll-like receptor 4): ISO PMID:19719951
- Ptch1 (patched 1): ISO PMID:23933201

Shown not to apply (2):
- Mmp1a (matrix metallopeptidase 1a (interstitial collagenase)): no association, ISO PMID:11546917
- Mmp1b (matrix metallopeptidase 1b (interstitial collagenase)): no association, ISO PMID:11546917

Disease: Subarachnoid Hemorrhage
Bleeding into the intracranial or spinal SUBARACHNOID SPACE, most resulting from INTRACRANIAL ANEURYSM rupture. It can occur after traumatic injuries (SUBARACHNOID HEMORRHAGE, TRAUMATIC). Clinical features include HEADACHE; NAUSEA; VOMITING, nuchal rigidity, variable neurological deficits and reduced mental status.
Identifier: DOID:9000438
Synonyms: Aneurysmal Subarachnoid Hemorrhage; Aneurysmal Subarachnoid Hemorrhages; Intracranial Subarachnoid Hemorrhage; Intracranial Subarachnoid Hemorrhages; Perinatal Subarachnoid Hemorrhage; Perinatal Subarachnoid Hemorrhages
Parent terms: is a Intracranial Hemorrhages
Child terms with annotated genes: Traumatic Subarachnoid Hemorrhage (1)
